Transcription factor: SUMO2 (small ubiquitin like modifier 2) (part 4 of 4)
Species: Homo sapiens
Database: TFLink, small- and large-scale evidence

Targets, continued:
SEC63 PEBP4 PGM2 RFX5 RALYL SCML2 GFER RPL3 MTSS2 RAD54L CIB1 HSF2 BTBD3 FBXO27 KANK2 USP8 GGCT EGLN3 NCK1 NWD1 CRISPLD1 DSC3 ADGRA2 INTS6 IQANK1
FAM162A ACRBP FSD1L EFTUD2 SLC35A1 PREPL ADSS1 DPH5 RAB3A BLCAP FANCA ENPP1 RNASEH2A SERPINB5 SDE2 SYNGR4 SYAP1 ITGA2B KIFAP3 TMEM200A PI4KB TMEM25 ZMAT1 BCL2 TOPBP1
CEP152 ZNF326 DYNLRB1 DPYSL2 GPRC5B LUM UTP23 EFCAB5 UGT2B17 RGS12 PRR16 TMEM161B DDX39A B3GNT4 PVR ATF7IP2 TUBB8 SP140L ZNF264 PIANP PKIA NHLRC3 MEGF6 TMEM250 KCNC4
WSCD2 HSD17B1 RNF115 PLEKHA1 SRP9 MDH1 YTHDF2 RPL9 RMDN1 ZHX1-C8orf76 ACP1 STAG1 PCTP COX8A KLHL25 NOMO3 C2CD4A ARL10 BIRC5 TBX18 SCGB1A1 PPA1 ACSL1 CFAP43 LIPE
FBXL8 ALB C5orf63 TOP2A UBR3 INTS5 SLC22A11 SH3BP4 TARBP2 CAB39L EOLA2 AARS2 PRPH SUN1 MKNK2 JDP2 AP3M2 BSX MT-ND5 CEP97 TMEM69 CEP85 CARS2 ZFP3 JUN
POLR2K CSMD1 MFSD8 H1-4 BRD7 ABRAXAS2 GPRIN1 PPCS SMIM12 BROX ITGAV RNF4 UBXN1 ALX4 MAJIN MRGPRX3 WBP4 PTBP1 ZNF133 SH2D6 SLC25A35 KRT83 SLC35C1 RAB14 PDCD7
AGBL3 MT3 DIS3L2 OSBP ABRAXAS1 ACCS JCHAIN IMP4 MAGI2 TULP3 NFIL3 LLPH CYB561A3 SMIM26 MCF2L TNC CNPY3 PLCG1 RPAP1 TNPO1 RIMS4 ECI2 CCNK ELF5 YME1L1
LAMTOR5 C1QL1 UBE2E3 SLC8A3 MLXIP CBX2 RLIG1 TRMT10C IDUA PDK2 NEXN SCYL3 LIPG MCPH1 SYTL1 PRRT1 BORA ITPR2 METTL8 PRR14L NKD2 COL14A1 FNDC10 UFD1 RNFT2
ANKRD20A3P INTS4 SHKBP1 USE1 MAP3K3 ZNF484 CLDN16 MYZAP ACOX2 DAZAP2 SPA17 PLA2G4C MCEE ADPRHL1 EPHA6 INO80 ACTR8 DCUN1D2 RPL18 DXO GPR63 AFDN PTPN3 POLR2J3 SUGP2
FUOM ZBED3 MPIG6B DRAM1 CRACD CA1 NR5A2 ZNF611 EIF5A2 ECT2 CDK3 REXO5 ATP6V1G1 RNASEK TPST2 LZIC MAFA KCNH3 CIBAR1 CCDC152 HDDC3 GRK5 ERLIN2 AACS PPP1R14A
CAPN14 KATNBL1 WBP2 EMID1 ZNF654 EIF4A2 RRAGB BCL2L13 ACAD10 TNS2 CCBE1 SPINK2 MAPKAPK2 OSBPL11 SH3KBP1 SPOPL ZNHIT3 FBXO10 SLC6A12 RXFP1 EIF1B ZNF784 COL2A1 LAP3 KCNH1
CEP170 PFDN4 DENND11 WRNIP1 TEX11 EMB TK2 KIF13B RPL37A SLC41A1 ZNF655 FDXR CAPN13 POM121L2 KAT2B OSBPL1A FBXL16 CHRNB4 TBK1 HSPB9 PRSS50 ZNF527 ERAS RBFA CALCOCO2
KCNS3 FAM229B DNAI4 CFAP53 ANP32B TEX2 DSN1 TIMM23 TTC28 ZCRB1 NFXL1 SRD5A1 EIF3B NAA15 HNRNPLL ZMYM2 CCAR2 POLQ SMYD3 JADE1 ZNF559 CPQ TEX30 EIF5B EI24
SORCS2 TRIM69 DCLRE1C PPP1R8 DVL3 ACSM3 GDF15 CHAMP1 QKI JOSD2 MICALL2 AFG2A ABHD14B NID1 C1orf56 ELF1 ING3 RBM33 ITGA5 PKD2L2 TSG101 TEX22 TNFRSF10B ATP6V1G2 FAM131B
SLC12A8 ZMYM3 RHOBTB2 KCTD6 MCUB C1orf35 NDUFA2 TLE2 MFSD2B MB MAPK1IP1L SLC24A3 KBTBD4 ZNF140 ZNF229 FNTA WDR55 PPP1R35 PCDHB7 SLX9 MCM3AP DMGDH TOX2 TTC39B DHX30
HID1 POLR2L CERS1 FBXO5 BAG5 ARPC4 ITPRIP SULT6B1 EIF4EBP3 TAF3 EVC2 RAB9A ABHD15 MMP15 PLLP KLHL7 C11orf71 ZFP69B MRPS31 ZNF880 GPI PACRG IFT88 NACA CD2AP
SAMHD1 TSNAX RINT1 LIN54 PSMD13 AMPD3 SMU1 RPL7A COQ10A C11orf65 DEPTOR PTGDR2 PIKFYVE SMOC1 ALAD ZNF554 CLK4 CHD1 CTDSP2 TDRKH BCL10 PES1 OXLD1 SEMA4B PTBP3
POC1B PNMA3 EIF4EBP2 LSM12 TAS2R1 CCDC86 GLIS3 WDR1 TIPRL GRB7 PCMTD2 MACC1 TAGLN PHF21A CKAP2L ACOT6 HEMK2 GPKOW PDGFA SRRM2 USP42 TADA3 RAB6D LRRC57 FOLH1
BPHL PCP4L1 KLC3 AK8 NIBAN1 GRB2 CAPN15 CHTOP GNB1 UBL4A KANSL3 GDPD5 RGS7 TCTA EMC7 HES7 C3orf49 WIPF2 AKAP12 TMEM184C PLCB2 PPP1R13L DAAM1 MLLT3 TRHDE
DPCD MED11 PTGR3 VSTM5 YAF2 LRIG2 DECR1 FBXL9P SEC61A1 NANS BRD3OS RNF152 ARCN1 GSDMC SKA1 SULF2 MYO19 GREB1 ASDURF PTBP2 ANAPC5 BRK1 PADI1 CRIPT AARS1
LGMN ACAD8 LMCD1 COX19 ZNF497 NDUFS7 GOLPH3L DYDC2 THOC2 G3BP2 TBR1 SRGAP3 DHRS7B EBPL CDK12 ZNF689 YIPF2 PCK1 MRI1 PHACTR1 SPHK1 RBM25 ZNF341 RAB4A HDHD5
RPS14 PAOX ARHGAP9 GFPT2 BCAS3 CNOT6L SPG21 NOSIP SMARCA4 EPS8L1 NIFK GPATCH8 CBFB PPP2R1B CGB7 C18orf32 PIP4K2B KLK1 SMNDC1 CAPN2 MSANTD2 RPRM KIF3A SLC25A32 GLRX2
NOL9 ETS1 TEX10 CSF2 SGMS1 DCAF17 CD99L2 TOP3A LDLR GPS2 SCNN1G ATG4A CMBL IFNAR1 FN3KRP ZNF440 UBASH3A GTF3C1 EMSY SLC29A1 TMEM79 TPGS1 HPCAL1 PROS1 ST6GALNAC2
SCGN PRSS45P NYAP1 CHMP4A HERC5 HYOU1 IGLV2-8 SLC22A10 CDKN1B ZNF668 COX14 SIDT2 SNRPC ZDBF2 EIF4H MMGT1 GPRIN2 DPP8 FTCD ZNF783 PNMA8A EXD1 OLA1 UNG NRBF2
AKIP1 CAMK2N2 CLHC1 TIGD5 ZNF253 TLR5 SPIRE1 KDELR1 RASSF7 USP28 NDUFB2 UCK2 ENDOV CRIPAK SLC2A3 KIAA0825 HSD17B14 COPS6 SPTY2D1 PAM16 PIERCE2 KCNJ11 SERPINB9 C16orf89 UPRT
RBIS CRK INTS12 YTHDC2 BCL6B PEDS1-UBE2V1 ELOVL6 IL12B DBT NSUN7 PICALM CCDC32 TYW1 SELENOM NIPA2 SLC26A11 KRT19 KBTBD12 LYPD4 DOCK10 MITF CEP85L SIPA1 ZNF761 PVALB
LRP11 C2orf69 PPM1M CCDC125 ICA1 EPSTI1 FARP2 BLOC1S2 SKIDA1 GPR21 ALMS1 CHMP5 METTL9 TBCC EID2 RIN2 VRK1 MTRR PCNX3 BUB3 TRIM14 NAT14 UBE2E1 IST1 CEP128
ENTPD5 RAD50 SACK1G NUP210L TKFC N4BP1 HIVEP1 COPE PIM1 AARSD1 ARPC3 TIGAR IL4I1 C1orf198 CDC50A NOM1 CLNS1A SERPINE1 DDN MTHFD2L MSANTD4 C9orf85 CMAS RREB1 SMAGP
SPSB3 ERBIN EPS8L2 HERC3 THAP4 MAP2K1 MOGAT2 WASL IGFL4 NNMT SPR ZNF749 KRTAP3-1 NOL8 WDR53 TKT ARAP3 ERCC1 XK TIPE1 S100A1 CCDC3 MRPL12 SLC25A15 AP1M2
TBC1D20 ZSCAN23 FOXK2 TRBV12-4 KBTBD6 DUS1L IQGAP3 CLSTN2 RAPGEF4 AMN1 KHDC4 AKT3 LRRC1 ADA2 SYT10 SEC24C FBXL4 ARF3 LCA5 ALDH1A2 LRRC63 TFR2 MRPS2 ZNF319 HSPA5
MRPL58 ATXN2L RPS25 LRRC26 BBC3 TXNIP WDR73 GDA THBS2 RFX1 STT3B ZNF718 CFAP263 SNAP47 CCDC121 KLHL17 FRG1 ATP6V0B NDUFAF7 RAB7A NFS1 CCNB1 PHKA2 VTA1 KLHL27
PDCD10 PON2 FYN TMED4 CD209 MATCAP2 SAPCD2 SLC35F3 ZC3H12D CCT6B ANKAR CDH17 TMEM170B NRIP1 ZSCAN16 TMEM106B FEZF1 PAK1 PALS2 SLC71A2 CRY2 FAT3 CNOT12 WNT16 KDM5B
NFATC4 PWP1 ZNRD2 POGLUT3 MEF2C MT-CO1 GNL3L PDHX UVSSA GLO1 BBS5 TP53RK ZNF770 TSHZ1 SSH3 ADAM29 DNAJC25 GMDS CCT7 BRCA1 SP3 EMC1 PIP4P1 EPHA8 CDK16
PEX11A PHB1 KCNJ5-AS1 RPUSD1 FRMPD1 VDR PITPNA ITGA3 ETNK1 RPL32 AZI2 FKBP4 BCAM KLK2 DNAJC8 NECAB2 GPR107 CSK CLCN1 ZNF507 PXK SLC25A40 FLAD1 SGMS2 ANGPTL2
PRMT3 NEK10 GABBR2 EIF1 FGL2 TPRG1 TFAP4 CYP27B1 SNX10 SLC25A46 LRRC32 MAGED1 KIF12 BAG6 FAM199X SNX12 C9orf78 TTC12 ATF5 RAB30 PDXK XIAP ARRDC2 MXRA7 RILPL2
DYNC1LI2 MYH10 PDIA5 POM121 POLE3 LPAR5 NUDT6 OAZ1 F2 LRP10 GATM MAP4K2 HERPUD2 F12 METAP2 DEAF1 REV3L DDX51 TCF3 RUSC2 PFKFB3 TBP TRIP12 ANKS1A MPZL3
DICER1 TENT5B SOCS4 STX10 CDR2 TMEM132B RBM11 RND3 TIMM21 SEH1L NAA25 TSR1 PAQR9 PIP5KL1 FYTTD1 RWDD1 NDEL1 G6PC3 VPS33B PHIP PSMC3IP GPR160 SLC17A7 ATP5PF SBSN
PGCKA1 TUBA3D GLCE MRPL43 OAT ERGIC1 CLCN6 AKAP11 VAMP1 ANAPC4 ZNF772 PLEKHG4 YTHDF1 POLR3G DUSP6 TSPAN10 GDF9 KRAS NRBP1 RASGEF1A LAMTOR1 CALM2 ALDH18A1 RBM22 CAMSAP1
JMJD6 DAP SREBF1 TMC1 ECEL1 PTPRM PDIK1L SPATA20 NIBAN3 MAZ MCMBP AGPAT4 PCNT PLD4 SHMT2 FLI1 STN1 ACP6 GOT1 KLF11 IDI1 AFG1L SEC14L1 AARD ATPAF2
COX7B SF3B3 STEAP3 DAB2IP AP3S1 BRD4 TNFRSF8 SLC44A1 UBAC2 WNT1 NDUFAF6 SLC25A20 SEMA4D ZC3H11A STAP2 UBR7 CIRSR VIRMA KLF10 RNASEH2C TPD52L2 EPDR1 RPS24 SCG2 KCNH4
RBM42 EID1 ZNF197 HEATR1 DIAPH2 LGALS3BP ANKRD49 TMEM131L GYG1 MRPL17 LIAT1 FAM161A MRPS30 TRMT10B PCYOX1L RBM27 H2AC21 GNA13 CDYL TBC1D9B ZDHHC12 ZDHHC18 HDAC4 CLCC1 STYK1
CYP4F8 PLCE1 FBXW11 APP C3orf70 SPHK2 UNC119 POLR1F RARB MALL SWT1 CYB5R5 SNX1 SREK1 PYROXD1 YPEL5 COX6C ZC3H6 IGLV1-51 MRPS27 DENND2C PKIB ZNF799 FHIP2B RTTN
PAPOLG BNC2 CEP131 ENOX1 DNAJC21 SYK AIMP2 MFSD2A B3GNT5 SBSPON DUSP2 ANAPC10 RMDN2 CLEC4C CXCL8 ZNF8 HOXB6 BHLHE40 ZNF671 EPPK1 CCDC138 LEFTY1 CD247 ATG12 CHST2
TUBG1 PRKD1 AREG PNPO SERINC4 DKC1 ELOF1 F8 KMT2E DNA2 LARS2 POLDIP3 C4orf36 HINT1 ZNF385B GPC2 MOCOS FHL3 ARHGAP10 NHSL3 SLC25A12 LDLRAP1 ITGA1 FBXO25 TMEM187
AK4 PEX12 MRPL21 UTP6 COIL TEFM SLC44A4 BTC ERMN TRAPPC3 CLTC RNF5 HMG20A KCNC3 SLC38A6 ZBTB45 SPESP1 NUCLEOLIN AHI1 RAD17 MARK3 GSE1 PKP4 LARP7 TBL2
FAM149A P2RX6 NT5C3A PRKAB2 NCALD EXOC8 FOXJ3 FGF14 DPY19L4 HS6ST3 TMEM267 SARS2 PRDX4 IDNK HYAL2 MMRN2 R3HCC1 MMADHC IARS1 ZNF862 PRPF3 E4F1 CCL14 PLBD1 KAT8
APH1A NRROS ZNF665 KIF13A MTHFR RTN4 CA9 UBE2L6 NR1I2 IRF5 ZBTB4 BET1L LRRC4C USP40 HSD17B11 CACNG7 EEF1AKMT2 CLEC2A CDKN2D RALGPS1 LUC7L C22orf23 NRP2 RNASET2 IFT52
CDK2AP1 RBM47 SYT6 LIPH PTPN5 ZNF888 DLX2 BCKDHA NFRKB PPRC1 ZNF596 CPSF7 MESD RHPN2 FCHO1 CNR1 CETN2 ZNF329 LPIN1 GRIK1 ITPKA GTF2E2 LEPROTL1 PIGT FKBP2
ELOB NR1D1 ZGRF1 MYPOP CDNF PCDHGA11 GIPC2 ZNF624 KIAA0513 SCAMP1 CPNE4 ATP5ME HES4 UBXN10 GFUS AAAS REXO2 SELENOW SMG1 NAA30 PLCXD1 RBM17 YTHDC1 ATOH8 RNF141
SH3BP2 TSEN2 CASP8 SIVA1 ZNF780B SFXN5 ARPC4-TTLL3 MAGT1 SYNJ2BP PFKFB4 ZMYM6 CKB HMGN1 GON4L PSD ACOX3 PRKRA OBI1 PHYH MOK MRTFB FZD10 ELOVL7 ID2 MSI2
GATA2 HAO1 MRPL9 MRPS25 MAPK9 TM4SF19 EXOSC1 ZNF732 GABPB2 BRSK2 ZNF516 AGPS SLC37A3 ENY2 CRTC1 CCDC9 COQ9 NUDT17 GOSR2 TYSND1 PYCR2 STARD4 BARD1 CBX5 MOSPD3
H4C1 SMIM7 SPEF2 PRPSAP2 MS4A12 MRPS34 WDR82 CNIH1 TTR S1PR3 NCBP2L RNF20 ACADM FARSB SLC25A21 WASF3 TRIM9 PKD1L2 TM6SF1 TMF1 ABI1 CEP44 UBB IVL RMI1
ZNF69 YEATS2 MED8 BRINP3 NDUFAF3 LYPD5 AIFM2 CFAP46 TRIT1 NTRK1 ZBTB43 IPPK CPEB1 TUBE1 NTHL1 HOXA6 TJP1 ING5 NT5C2 MTHFD2 ALKBH5 RABGAP1L TXNDC9 MATCAP1 RRM2
CCN3 ZNF821 FBXO3 SLC30A7 LARS1 GINS2 BST2 ERCC6 CAD WDFY2 PRMT1 TNNT2 ZNF429 ARF5 SFI1 C19orf73 SEMA6A ANTXR2 GREM1 RRP8 CDC5L ZNF438 ZNF365 FZD1 GRHL1
TSTD1 GNG2 PRH1 KRT18 CLASP2 MPP7 SBNO1 YLPM1 SKIC3 CCDC40 GPX5 BAP18 JAKMIP1 TSC22D4 ECD TIMM22 ELOVL5 UBE2B PCGF2 GEM DCLK2 ZBED4 NDUFS5 SETDB2 QRFP
FAAP24 GINS4 ARHGEF12 ANKRD16 TAF4B IL21R CERT1 RPN1 RUVBL1 CUEDC2 ZFYVE1 GADD45A TSHZ2 NDOR1 RNF25 SLC7A6OS POLR2F AGPAT3 TRIM11 TST ITPA SDHAF4 SCLY GAL3ST4 SEMA3D
ACOT9 ITSN2 BTG3 CDC37 WDR6 DKK1 SLC25A4 PLCH1 C2CD5 DAP3 TMEM126B CAMK2B RRM1 PSME1 LYSMD1 KLF2 TEP1 CNTN3 ATP5MJ MZT1 ADI1 MAPKAPK5 AKIRIN2 NYAP2 CD55
TRAPPC2 TACR1 CCDC184 PITX1 PMS2 LPIN3 ZNF675 TREX2 PYGO1 SRRT PSMD5 ZNF592 HACL2 PDP1 CPD HEPACAM2 ARL2-SNX15 VWA7 SLC7A1 C8orf74 ERI3 GORAB AMIGO2 NOS1 TATDN1
SIAH1 ZFC3H1 TMEM74B TBKBP1 IGLV11-55 HGS GOLIM4 KLHL23 SORT1 PFKP USHBP1 IL23A GEMIN2 HMGN2 GOPC GDPD1 FYCO1 SLC9D1 ZMYND12 SLC4A11 ZIC1 GDAP2 CNOT4 SPICE1 CENPS
U2AF1 FAM24B SAP25 LIMK1 SNRNP27 SLC25A28 RERG SOWAHA WNK1 SPRING THADA PIMREG CYTH3 RFX6 BORCS7-ASMT RBM7 C6orf58 PRNP INPP4A USB1 JOSD1 NBPF9 ZDHHC6 PRADC1 TMEM123
NECAP2 SPEF1 DENR GCSAML NSD2 RPUSD3 C5orf22 WDR37 ZNF625 PPP1R2 FBH1 EVC CACYBP STK16 EFR3A EEIG2 FOXJ1 TM7SF3 TAF9 VAV3 CARNMT1 MTMR10 KRR1 IRAK3 TBCEL
RCHY1 PPP2CA SMIM32 ANXA11 ANK1 TOMM20 SYP CAP1 FTL BRCA2 TVP23C CLGN ZNF837 CDH11 ACSL4 TWNK GINS1 APBB1 ZNF12 NDUFS4 AXIN1 AKAP10 CPEB2 TK1 KIF9
EZH1 NBPF15 TAFA1 RELA ZFAND2B ZNF879 GVQW3 CDC6 ALG11 LMX1B SSBP1 VMA12 TMEM102 CCND1 KIF5C ERCC6L SCML4 PLOD2 VANGL2 CHID1 SEC22A RARS2 RBM39 NFASC ZMYND10
TIMM13 SNF8 ELAC1 PENK STOX1 SNAI3 TMEM229A DYNC1H1 ZNF587B ACTG1 MT2A FGD4 TFDP2 MTMR4 TUT1 CDK9 CYFIP2 WDR13 PPP1R14C OSBPL8 EIF3F RAET1G ROPN1L RCL1 UGDH
FBLIM1 C1orf185 CCDC183 ELOVL1 ARMC9 PARP1 MED6 KCNS2 HSD17B4 LAPTM4B PDAP1 CHDH SLC16A14 CDC42EP3 PREX2 ATPSCKMT HSD17B7 HOXB3 NOS1AP DNAJC27 GTF2F1 POLDIP2 CHCHD1 KCP FYRD1
UNC5A TLE5 VLDLR ZNF551 GSTM3 CCS RNF8 ZNF606 TSPAN31 MRNIP PRMT6 EFCAB7 KLHL35 TRIR RPS28 BMP8B SLC10A3 GLUL ASB1 MAGED2 MAFG CNTN4 SUN2 DBNDD2 KRIT1
KCNJ2 IFRD2 TOMM22 ODAD3 GARNL3 C2orf76 POTEH FKTN POU2AF1 ENOPH1 ATP6V0E2 DCDC2 CPLX3 CCDC144NL PRMT8 PDK4 HNMT YIPF6 RTN4RL2 MALSU1 ZNF773 SWAP70 TM9SF4 ZNF83 PLEKHD1
DYNLRB2 STXBP6 SCAF11 SS18L2 INTS15 OVCA2 LTK TWSG1 PIWIL4 CARD8 CLASP1 RETREG3 SCAND1 ANKRD23 BRF2 NXPH4 LRRC75B DOT1L PARP2 RELL2 TMEM270 PCBD1 PGP WDR59 DDIT3
ARHGAP22 SPINT1 THEMIS NDUFB6 ZNF286B ZBTB24 RPL26 SHROOM1 SENP3 NHERF1 RHBDD2 IGSF9 RMND5A POC1A EPN3 CDV3 PRR29 CLP1 ABCB9 KLF7 RDH14 TBC1D30 C6orf47 PTPN20 CACNB3
TTC23 MRPL4 SPIRE2 VPS11 ARHGAP44 MGST2 FAM227A DPP4 NACAD DCTN1 PRPF18 CXCL13 CTBP1 NPHP3 METRNL DUSP9 ZNF346 SPRTN ACAA1 TNPO3 ZKSCAN7 PINX1 PLIN3 ZNF395 UBE2D3
RAB13 GJD2 PLA2G4B SIGMAR1 FASTKD2 BAX TEX28 ZNF644 LCP2 CFAP161 GSC FBXO16 POGZ TMEM184B ANGPTL4 UNC80 STRAP FUS RAB4B ACVR1B CFAP298 GALNT14 OSTF1 GNA11 NQO2
CTIF NEIL3 TCEA1 CSGALNACT1 ARL5B GET4 ACAT2 TRIM41 VNN3P METTL25 DRC4 MKRN3 ESYT3 TUBG2 MT-CYB TASP1 SDF2 ZNF75A TDRD10 CBARP TP53I13 RC3H2 TTC9 CEP126 ANKHD1-EIF4EBP3
CCNC CFAP410 HOXA10 PRR23C CALCB EFHD1 CAPRIN1 AADAT GNMT CDK10 MRPL37 PROCA1 PLEKHG2 SHISA7 SEMA4A BAMBI DDIAS KLHL28 C11orf68 LYSET SGTA CIP2A ENDOU IFRD1 OSBPL2
DTWD1 MFSD12 PAQR8 KDELR2 DCTN6 ALDOA MLF2 CSRNP1 TUSC1 CCNG1 YIF1A CMTM7 SUV39H1 GORASP1 PLCB1 EXOG TFIP11 ELFN2 STIM1 SH3GL2 ZRANB2 RFTN1 MZB1 ETFRF1 KIF21A
LACTB2 RORA ILF2 NAPB IMPA2 GPX8 C2orf15 SRSF8 CUL4A GRK1 IQCF3 EIF5 CDH26 ZZZ3 PPM1G LIG3 MBNL3 AAMP STAMBPL1 MICAL3 SCRN2 HEG1 DDX31 DYSF USP5
GNL3 MSTO1 TJP2 GATA1 SGCE PCBP4 SEZ6L ZNF513 SLC44A2 DENND2A PARD3 EEF1E1 EFNA3 SPARCL1 CEP350 TGFA ST6GALNAC6 CDADC1 RASSF10 KCNAB2 HIBCH SATB2 FAM110B MEIOSIN IL11RA
MTR SPSB1 PAK2 RAD21 METTL6 FRY RPL7L1 DNAAF9 MAP1A C1orf174 FCSK H2BC15 ULK1 KCNJ6 ZNF793 IER2 PSME3IP1 DYRK4 IFI6 SPRY1 PEX6 NUDCD2 TIGD4 RUNX3 DACT1
PPP3R1 RMP64 TRPM3 HERC1 VN1R2 RGS2 PRKAR1B ARHGEF11 CBY1 DIMT1 AZIN1 BTBD9 ZNF236 KPNA2 LPP ERP27 H3C15 SNX24 NDE1 KLHDC4 ZFP62 SAMD14 PURA DCAF5 PTCHD3
SEMA7A SNRPA TICAM1 TMEM60 RCAN1 ACACA CIDEA RNF6 FOXJ2 CPE SCG5 SPTAN1 C1QTNF9B RFNG PCDHGA7 CFAP251 ERP29 PPFIA3 SVIL GOLGA7B TEX264 ATCAY HOMER1 ALG8 ZNF397
ZNF493 TARS3 FAM222B THEM6 GZF1 PRRC2C FURIN SLC49A4 CSTF2 HIGD2A IMP3 ZNF444 PATL1 ARL6IP4 MC5R SAMD4B YPEL3 FRA10AC1 KEAP1 TAF1C QTRT2 BSN NDUFB3 CP TANK
HMGN3 RPS19 KMT2A SMARCD1 SRRM3 CUL3 PNRC2 CHCHD3 SLC35F6 RABL3 PHF12 NDUFS1 AMPD2 NOBOX RRP7A SOAT1 DUSP10 PRELID1 MBTD1 SLC35B2 ICE1 HLF NMRK1 FAM50B TPM3
CALR3 ALDH1A1 KAZN ARSD BPIFB2 STOX2 PAK6 RPL22 TCP10L TMPRSS11F TNPO2 CHMP3 MICALL1 MGME1 CLXN POU4F1 ADAM17 PHF13 DGCR6L TLX1 RASGRP4 COQ4 KIZ ZSCAN5A CACNA1C
TYMS PPIH ADAMTS7 PSRC1 CCDC87 CMIP TAF1D SLC25A6 TMEM167A ERCC4 TDP2 CHMP2A GIT1 ATRIP SPEN DPAGT1 LETM2 UCHL3 HEMGN MBOAT7 CTDSPL2 STON2 BBLN PCBD2 LTBP3
PAX1 DNAJC9 ZNF653 CD9 MCM4 SEC14L6 FBLN7 TPRKB ATP6V0D1 FERRY3 PIGH MYLK LMNTD2 ZBTB26 MRPS12 FOXB1 THAP3 PSMA5 GPC3 GRAP2 SLC39A7 NAPG IARS2 GPR17 KLC4
ZNF114 CLTA CARS1 TMEM98 CCM2L PRKCZ SPRED2 BRF1 FAM174A PRR13 TPCN1 YTHDF3 ZNF268 MARCHF6 ST3GAL1 GTF2IRD2B ARL14EPL NDUFA8 NQO1 ARHGAP28 BORCS8 CORO2B MEGF10 SLC35H1 ZNF17
PDCD5 LTA4H ATP5PO CXXC1 WNK2 RRAD BAG2 PPP1R3D TRAPPC12 ZNF354C SNX25 CPA4 PATE2 CENPW MLYCD ZG16B SLC35E2B SLC25A24 CASZ1 FUT6 ATF3 LRIG3 BLOC1S3 FAM185A NXPE3
ELMOD1 UPP1 ZNF343 SNAPC4 FUZ GRAMD1B SUSD3 SLC2A11 MBD2 DNAJB6 GNAZ NEK2 NEDD4L SP8 CCDC163 KSR2 MICU1 COXFA4L3 AFF1 ZNF584 CASP9 AMOTL1 BIRC2 BCR DENND4C
ACO2 EAPP GPAM TIMM10B EHD1 LIMA1 NUP42 ARL4A UBXN8 NDST2 SECISBP2L RASL11A TTC9B ZRANB3 EXD3 ECH1 ABR FAXC DHX8 NOTCH1 BRD3 RPF1 TBX2 FBXL19 NFE2L3
MRS2 MED30 CLCN3 FBXO9 FAM86C1P DTYMK PXT1 SMIM10L2B MYL11 SSX1 CISD2 LPCAT4 ITGA6 SPAG6 HIRIP3 WDR18 ARL4C PRDM4 G3BP1 PPP1R9A IER5L SLC25A1 SNCG CCDC171 CABIN1
FAM50A UNC93B1 CENPL RAG1 MALT1 CGGBP1 GTPBP4 HSPA1L UBXN4 PTGER4 RHCE TAMM41 ACVR2B ATP7A FEZ1 FAM220A PGBD2 SCN3A SPATA32 RAB8A CLDN10 NCKAP1 ZCCHC17 ZSCAN9 HNRNPF
FLCN S100A14 CYP4Z1 CABP4 CSMD3 TGOLN2 MPDZ TRAK2 PPP4R3B ENTREP1 RFC5 NUPR1 UBA6 RCC1 C17orf67 C6orf52 GID4 RIOX1 HNRNPR GIPR EIF2D AP2A2 ZBTB7B ZNF100 ALDH4A1
LSM6 VAMP3 U2AF2 ZNF358 TLR3 NSUN6 CH25H COXFA4L2 EOMES ZNF682 ACTB LAD1 KCNN2 GOLT1A TTC14 ARHGEF7 RASGRP3 WDR38 TMEM11 NIPSNAP3B ARHGEF38 E2F8 PEBP1 MIF SYCP2
TRPV3 FRMD3 RSL24D1 IREB2 ELMOD2 NXN PGBD3 DNAJA4 MFSD6 HTRA4 MPST KATNAL2 SEPHS1 GCFC2 SYMPK PDE4DIP ANKRD24 UNC13D ZNF101 CDKL3 SF3B2 DBNDD1 C6orf120 CROT CORO1B
TRPC4AP RSPH6A NCKAP1L LRIG1 NEDD4 ELN FAM81A KCTD20 CNOT8 POMGNT2 CNGA1 RAB2B FAM124A HBE1 FBXO15 S100A11 ELL RIMS1 OSBPL6 MAGEA12 IER3 HCFC2 LHX1 ABCA7 SNAPC3
SEMA3B RESP18 ABCC12 SLITRK6 ACTR3B AAGAB ASTN1 PDE4A USP39 ANO2 DQX1 NIPBL TSTD2 JMY PDE6D TAOK2 NOL12 FRAS1 FREM2 TFCP2 PTS ZNF625-ZNF20 DNAH17 HNRNPH2 FCGR2A
USF1 PSMD8 QARS1 LRSAM1 TSLIG3A UGT2B10 ZNF77 MAGI1 HBZ DNAAF5 RUMY1 NUMBL ERH COL27A1 JADE2 TIRAP FKBP14 CREBBP SPMAP2L CELF5 ENO1 ZFP90 SEMA3A COMMD4 SKIL
TMED8 APPBP2 ANKRD40 ZCCHC4 SNX29 NAGS SCNM1 PIGF TMEM208 HSH2D ANAPC1 TRPM4 BAZ1B CSGALNACT2 ZNF780A DEFB132 THOP1 PDIA6 CCNJL COL9A3 CEP95 ZCCHC10 TAF4 TNFAIP3 LYPD6B
DENND4B TANC1 VARS1 PPP5C ZNF530 ZBTB7A UBE2J2 CCNE1 SYT3 DARS2 TMEM95 MDH2 GEMIN8 HK2 CCN5 VEGFB IRF2 PHLDB1 MTFMT TTYH2 SMG5 CD276 KCTD5 KCTD21 CDH4
FBXL2 MAG PAIP2 ZDHHC7 IRS1 RPS5 FSCN1 NEIL2 CYP27C1 MLNR SOS1 SH3GL1 DHCR7 CT62 SSR2 SMARCD3 ARFGAP1 NUDC COPS7A PPP2R5C GFM2 AP2A1 TMT1A HSP90B1 ZNF782
THYN1 MUTYH IMMP2L CASP7 NEK8 ARPC5L KIF25 PIGBOS1 TRIAP1 OBSL1 SHPK ZNF845 UBE2R2 RNPEPL1 CPEB3 PRKCH ADRB1 WDR5B HMOX2 HYCC1 WTIP MGAT4A ZNF320 MFAP1 SYT1
TIMM50 INO80C H2AC14 PUS1 MARCHF4 DTD1 MRC1 ZCCHC14 PTGS1 ABCA5 NEURL4 MPV17 NPHP1 HAS2 DNAJC19 IFNGR2 GPSM3 ZNF335 RPL30 ABCB7 HOXB5 BMP7 PIPOX MUC5B ATP6AP2
INSL6 SLC25A39 FBXO43 MAP2K5 PROSER3 TRMO SMIM13 SLU7 CSNK1D EEF1B2 XBP1 CYSTM1 NHERF2 ALOX5 HTR7 GBE1 LIN7B ZMYND15 NUDT9 SPECC1 HDAC2 MAP3K12 DLG4 PRSS12 EP400P1
KDM6B MGP SRRM5 ZNF16 CCT6A SGK2 GTF3C4 RPS29 KHSRP WDR97 HYCC2 RAB5IF GPN3 TREX1 MT-ND3 SNAPC5 ARHGAP24 NDUFB1 ARFGEF1 SDC3 THAP12 PLXNB3 HLTF CHEK1 APELA
CRTAM TUBGCP6 PRDX5 SEMA3E EMC10 SFXN4 SELENOS TMED5 ZBTB37 H1-5 FREM1 ZNF585A PLEKHH1 RHOA ABCA4 RHBG UBN2 REL AK3 ZNF562 FBXW7 PMM2 ELL2 GOLPH3 DNAJB9
RNF213 SYNGR2 EDN2 LENEP CENPU C17orf58 TEX36 DNASE2 CEACAM7 SIRT7 TMED9 RPS4X CTSB RAB39A KDM1A CAV2 EIF2AK1 NHLRC4 SMCO1 NEDD1 NDUFAB1 COLGALT1 EXOSC7 CACNA1G FOXP1
C1orf216 VPS8 SYT8 ARMC7 C19orf81 POFUT2 LAMA5 GLIS2 ZBED11 SCAMP2 NPAS3 PTK2 APH1B SSR4 TFF3 QPCTL FBXO8 CILP LHPP HSPA1A UNC45B PLCL2 PAX8 MCIDAS EPM2A
NFE2L2 NUP214 TUBB2A PCDHB2 CTNND1 CAV1 TRAF2 EXOC6 RUSC1 CEP250 CXCL12 CHCHD5 PDE4C MAEA TIGD3 SH3RF2 ZNF302 GAS2L3 VPS51 KCNN3 COQ7 CANX AGK RPL4 SNRNP40
RNF34 ELP3 DHX32 NFU1 IQCE BIVM CHAC1 CCZ1 AURKC TEX13D CD53 SUZ12 DIAPH3 TRIM58 GALNT16 CKAP4 SPINK4 ARLN BEST3 BNIP3L GPD1L NCOA6 AMDHD2 DEGS2 RAB10
NDUFV3 LAMB1 MICAL2 RGS14 NCAM2 NOC3L DLX6 FPGT ZNF518B CLPX LRP6 SMN1 ZNF45 CFAP74 PABPC1 LATS2 NDUFS6 RBAK ZNF785 MPV17L2 RAVER2 INPP5K TSC22D2 NELFE SEC61A2
SLC22A15 PIK3AP1 SNAPC2 TMEM144 GLDC TLNRD1 SDR39U1 SDCBP2 NDST1 NUDT12 RFC1 UBE3C RTRAF SLCO3A1 NRL TRMT10A CPPED1 ANKRD34A NDUFAF5 NR1H3 DDX41 CDC42BPG PRMT2IP NAPRT ATP6V1E2
SPRY4 PRRC2A HMGB1 NUAK1 ZNF585B KRT7 RASGRP2 HDGFL3 C1GALT1C1L RSPO2 ALPL TMPRSS3 ALDH8A1 SLC25A42 LACC1 ST20 EIF5A IL17RB RNF144A ARL13B HSDL1 MTOR RPP21 GPR137 KIAA1191
ARL6 PCNX2 BRD10 SLC27A5 SRRM1 CORO1C ZNF571 UQCC4 RTCB ZNF792 AGL RBCK1 VAMP7 UPF3A ZNF142 MROH8 GCNT1 MYO5C PLEKHF2 LYPD1 ARHGEF18 TMEM158 DCAF4 ADAM15 FAM193A
AQP4 MOB1A CCNO CMC1 CAPN5 ITGB5 C2orf81 PSMG1 XPC RBM26 TMED1 AP5M1 CRYBA2 IL4R GANC ZNF213 MED1 DDHD2 TTC8 BOD1L1 TCEA2 PAX5 OTOA TOMM5 IPO4
SERTAD4 MLH1 ZNF331 CRYL1 ZNF385D BCKDK SACK1D PTMS MVB12A CDC26 SETD1B SLC25A48 ASNSD1 FGF18 ZNF224 UBE2H CADM2 TMEM64 AHCYL2 CNST ZC3H3 ZNF574 PIAS3 RAPGEFL1 ZFR2
ATP8A2 SEC61G FAM182B NTN4 THBS4 JPH2 SLC27A4 CYP4F3 ZSCAN21 LACTB EPHA7 RIC3 CD33 DOCK3 STAU2 CACNB4 SLC19A1 CHD6 CMPK1 KCNIP3 PBX1 KCNK9 BDKRB2 ZNF491 CMTR1
ALDH5A1 RNF216 GOT2 MARK4 FRYL CCDC146 IFT54 PPP6R3 C3orf52 ABCA13 DMKN RANBP3L C20orf203 POLR3C USP7 LCN2 FEM1B CTF1 ZNF774 NDUFA3 PCSK5 BOLA3 FKBP1A VAX1 PABIR1
CEP15 NALF2 CDCP1 MAST3 NTAN1 ARHGEF1 NRM ZNF781 RPS27L KLHDC9 SIGIRR PNPLA3 ASF1A KIF20B SYTL2 SMG6 MYOM3 BACH2 CASTOR2 SLC8A1 TCP11L2 RNF138 PIERCE1 DDX60 PLSCR1
CLIC4 USP48 FBXO28 SPATA13 GTF2IRD1 C1orf74 UFM1 MAP3K7 NMRAL1 CDKL4 NR2C1 NDUFAF8 HEXD ZDHHC20 FAM221A EAF1 PAPLN ALG9 ZNF620 GNPDA2 TRMU CAPZA2 ALG12 BIRC6 RASD2
TRAV41 RPS7 RNF135 RBPMS2 MSX1 CXCL16 ZBTB12 RARA PGC C1QTNF6 QPCT KIAA0040 GIPC3 HADH MYRIP CTR9 SLC34A2 RCBTB1 PDK1 DNM1 RBM15 CDC14A SSR1 FLT4 SCN2A
GRIN3A TMSB15B VMA21 ITPRID2 RDH11 RPS6KA5 PEX11G CAPN10 ZDHHC11B C2CD2L FAM120C ANKRD13B BACE1 HOXC4 DEDD2 NEIL1 POLR3A GRM8 C11orf96 PDZD2 MRPS11 KCNQ4 NREP PLA2G2A RAD51D
ATP5F1C NETO1 CTSO SP2 SFRP5 GARIN5A REV1 USP24 CERS5 PCDHGB4 TMX1 BPNT2 UBA3 CEMP1 TBC1D31 SMARCD2 CT45A1 FADD MASP2 ZNF670-ZNF695 UROS PBRM1 SEPTIN12 CERS6 SPACA6
MCM5 WBP11 LRRC20 IFT43 SLC27A1 CES4A NUP133 EEF2K ATAT1 ACTN4 ANXA4 PSME2 CLU DYNLL2 EFCAB14 TBCCD1 VMA22 SH3TC2 MCU CBX7 CCDC63 CLEC16A CEP55 MIDEAS PYGO2
ACADL BAZ1A DNAJC16 GNA14 ZNF280D RAB11FIP1 DOLPP1 TUBD1 TMTC4 MORF4L2 C8orf33 ALG3 SNX13 PKNOX2 HGSNAT WDR26 IRAK1 MYO1C WFDC2 ZNF692 MAPK12 CREB3L3 CYB561D2 SANBR MMP10
FBXO22 P3H3 MGAT5B MCAM GTF2E1 CTCF RAB29 TMC7 CORO7 TIMM10 ERCC2 C1orf52 WNT3 B3GNT3 IL11 NPW STARD5 ZEB2 RPLP0 CFDP1 ABCD4 CCDC122 NOCT GOLGA5 ECI1
CASD1 PPP1R3B EHHADH STIL EXOSC2 VPS18 PLEKHG7 KLHL36 PRMT2 ZSWIM8 CEP162 CFAP90 RBX1 SLC24A1 TMEM182 SENP7 TSSC4 FLT3LG CHODL ATF2 SLC7A2 SEMA4F NIPAL2 MVB12B METRN
NPC1 FEZ2 DNMBP PLEKHB2 KCNH6 TBPL1 DLAT MTERF2 RPL27 PISD ECHDC3 GP9 EPHB1 KCNQ2 ADCY6 ANKRA2 SLC35G1 SLC71A1 SEC24D ST6GALNAC3 CAMSAP2 WDR31 STRBP RHNO1 SRSF11
KCTD18 KBTBD2 MMACHC BDP1 CIAPIN1 ONECUT1 DCAF16 ZNF211 SLC7A5 FAT1 FOXO3 FOXA3 HSPA14 SH3BGR ECSIT EDC3 STRADB TMEM131 SPINT3 EBP CES3 GALNT11 ERCC6L2 YBX2 XPO4
USP54 RACK1 COG2 RYR1 AKR1E2 PPA2 CFAP58 PSMC3 TAF9B TCAF2C ARHGAP18 LFNG TMEM234 NIT2 SKP2 COL8A2 CBR3 PDZRN4 DNAJC6 N4BP2 EMC6 PEF1 SLC22A14 ILDR2 DYNC1I2
SKA2 TUBB6 PWWP3A AP4E1 GMCL1 TP53 CPT2 FNDC3A SEMA6D SNRPF CCL2 EPRS1 PRKG2 RAB3GAP1 PIK3C2B JUND GFOD1 BCCIP POR SMC1B GRIP2 GLIPR1L2 UGT3A1 FGF19 CFAP95
DDX23 TRIM28 OASL POLK CARD19 WNT9A EDF1 ANKDD1A FFAR4 FAAP20 BRD2 ZNF7 PACS1 TMPRSS2 POFUT1 MORC3 BICDL2 LPGAT1 PINK1 TNFRSF13C ZNF790 ICE2 PRKCB INAVA ANKRD44
RTN4R MAGOH MOCS3 ASTE1 DDC ADH5 TRBV14 TTC29 COX20 ZC3H8 FUT8 HES5 MTRFR DDX19A LINS1 SLCO4A1 PTPN6 SNRNP200 BANP UQCC5 UBE3B B3GALT5 ERAP1 MAN2C1 IFT172
FADS3 POLR2M DYM IQSEC1 TESMIN CDHR2 NRARP CEP295 TBC1D7 CYP3A43 CHERP SYNJ1 SLC29A2 NDUFA9 CMTM4 TXNRD1 HIGD1A ARNT ELMOD3 DNAJA2 CHRNB1 PPT2 ZWINT GRIK3 CNPY2
ARHGEF26 RPS3A RP1 GFY PACSIN2 SERBP1 TLCD3A BAALC COA3 ATP6V0C GLYATL1 CYP1B1 CASP3 UTP25 GPM6A CDKN1C ZCCHC9 KMT2C H2BC14 SCD5 LMO4 HDLBP P2RX2 PCM1 ZFAND5
CLDN23 KAT14 CACNB2 FBXO2 GDI1 FAU KRTCAP3 MYL5 CTNND2 CUL7 TSPAN17 CLPTM1 WDR54 ATG7 ISX ISYNA1 LEMD1 SHARPIN ATOSB ASPSCR1 PPIC NACA2
